Organism: Schizosaccharomyces pombe
Source: PomBase single-locus phenotype annotations

Genes whose perturbation gives this phenotype (5):
- bqt4 (integral nuclear inner membrane protein Bqt4): bqt4delta (deletion, microscopy) PMID:29292846
- dcr1 (dicer): dcr1-delta-loop2 (partial_amino_acid_deletion, Not assayed or wild type, microscopy) PMID:21847092; dcr1-R1334A (amino_acid_mutation, Not assayed or wild type, microscopy) PMID:21847092; dcr1delta16 (partial_amino_acid_deletion, Not assayed or wild type, microscopy) PMID:21847092; 1 more
- mad1 (mitotic spindle checkpoint protein Mad1): mad1-KAKA (amino_acid_mutation, Not assayed or wild type, microscopy) PMID:26258632; mad1-5A (amino_acid_mutation, Not assayed or wild type, microscopy) PMID:26258632
- npp106 (nucleoporin Npp106): npp106delta26-64 (partial_amino_acid_deletion, Not assayed or wild type, microscopy) PMID:9372936; npp106delta348-933 (partial_amino_acid_deletion, Not assayed or wild type, microscopy) PMID:9372936; npp106delta293-933 (partial_amino_acid_deletion, Not assayed or wild type, microscopy) PMID:9372936; 2 more
- nup211 (nucleoporin nup211): nup211-1-863 (partial_amino_acid_deletion, Not assayed or wild type, Immunolocalization experiment data) PMID:39666777

Phenotype: normal protein localization to nuclear periphery
A cell phenotype observed in the vegetative growth phase of the life cycle in which the localization of a protein to the nuclear periphery is normal (i.e. indistinguishable from wild type).
Identifier: FYPO:0002563
Synonyms: normal protein localisation to nuclear periphery; normal protein localization to nuclear periphery during vegetative growth
Parent terms: is a normal protein localization during vegetative growth
